Disease: Joubert Syndrome 17
Species: Danio rerio
Database: Alliance of Genome Resources disease annotations
Description: A Joubert syndrome characterized by episodic hyperpnea, abnormal eye movements, ataxia, and global psychomotor retardation that has material basis in compound heterozygous mutation in the C5ORF42 gene on chromosome 5p13.
Identifier: DOID:0110986
Synonyms: JBTS17
Parent terms: is a Joubert syndrome
Evidence codes: IEA electronic annotation

Associated genes (1):
- cplane1 (ciliogenesis and planar polarity effector 1): implicated via orthology, IEA based on CPLANE1 (Hsa), Cplane1 (Mmu)
